# mpn

Organism: Homo sapiens
Source: Harmonizome dataset GeneRIF Biological Term Annotations
Set type: biological term
Association: gene-biological term associations from literature-supported statements describing functions of genes
Measurement: association by literature curation

Genes (27):
- STAT5A (signal transducer and activator of transcription 5A)
- SOCS2 (suppressor of cytokine signaling 2)
- NFE2 (nuclear factor, erythroid 2)
- JAK2 (Janus kinase 2)
- RUNX1 (RUNX family transcription factor 1)
- BCORL1 (BCL6 corepressor like 1)
- IDH2 (isocitrate dehydrogenase (NADP(+)) 2)
- SOCS1 (suppressor of cytokine signaling 1)
- PSMD7 (proteasome 26S subunit, non-ATPase 7)
- MIR126 (microRNA 126)
- PTPN11 (protein tyrosine phosphatase non-receptor type 11)
- SH2B3 (SH2B adaptor protein 3)
- P2RY12 (purinergic receptor P2Y12)
- MIR10A (microRNA 10a)
- IDH1 (isocitrate dehydrogenase (NADP(+)) 1)
- JAK1 (Janus kinase 1)
- FLT3 (fms related receptor tyrosine kinase 3)
- CISH (cytokine inducible SH2 containing protein)
- STAT5B (signal transducer and activator of transcription 5B)
- MIR20A (microRNA 20a)
- TET2 (tet methylcytosine dioxygenase 2)
- MIR17 (microRNA 17)
- MYSM1 (Myb like, SWIRM and MPN domains 1)
- EZH2 (enhancer of zeste 2 polycomb repressive complex 2 subunit)
- ASXL1 (ASXL transcriptional regulator 1)
- CALR (calreticulin)
- SOCS3 (suppressor of cytokine signaling 3)
